Organism: Homo sapiens
Source: Enrichr library DSigDB
Set type: genes related to a drug: targets, kinase assay hits, perturbation signatures and literature links
Resource: http://tanlab.ucdenver.edu/DSigDB/DSigDBv1.0/

Genes (146):
- ABCB11 (ATP binding cassette subfamily B member 11)
- ABHD5 (abhydrolase domain containing 5, lysophosphatidic acid acyltransferase)
- AKT1 (AKT serine/threonine kinase 1)
- ALPI (alkaline phosphatase, intestinal)
- ATM (ATM serine/threonine kinase)
- BAD (BCL2 associated agonist of cell death)
- BAX (BCL2 associated X, apoptosis regulator)
- BCAR1 (BCAR1 scaffold protein, Cas family member)
- BCL2 (BCL2 apoptosis regulator)
- BCL2L1 (BCL2 like 1)
- BECN1 (beclin 1)
- BIRC2 (baculoviral IAP repeat containing 2)
- BIRC3 (baculoviral IAP repeat containing 3)
- BIRC5 (baculoviral IAP repeat containing 5)
- C5 (complement C5)
- CASP3 (caspase 3)
- CASP8 (caspase 8)
- CASP9 (caspase 9)
- CAV1 (caveolin 1)
- CCND1 (cyclin D1)
- CCND2 (cyclin D2)
- CCR3 (C-C motif chemokine receptor 3)
- CD36 (CD36 molecule (CD36 blood group))
- CDKN1A (cyclin dependent kinase inhibitor 1A)
- CDKN1B (cyclin dependent kinase inhibitor 1B)
- CFTR (CF transmembrane conductance regulator)
- CHEK1 (checkpoint kinase 1)
- CHEK2 (checkpoint kinase 2)
- COL18A1 (collagen type XVIII alpha 1 chain)
- COL1A2 (collagen type I alpha 2 chain)
- CREB1 (cAMP responsive element binding protein 1)
- CRP (C-reactive protein)
- CTNNB1 (catenin beta 1)
- CXCL2 (C-X-C motif chemokine ligand 2)
- CXCL8 (C-X-C motif chemokine ligand 8)
- CXCR2 (C-X-C motif chemokine receptor 2)
- CYP4Z1 (cytochrome P450 family 4 subfamily Z member 1)
- DDIT3 (DNA damage inducible transcript 3)
- DNMT3A (DNA methyltransferase 3 alpha)
- DNMT3B (DNA methyltransferase 3 beta)
- DNMT3L (DNA methyltransferase 3 like)
- EGFR (epidermal growth factor receptor)
- EHMT2 (euchromatic histone lysine methyltransferase 2)
- EIF4EBP1 (eukaryotic translation initiation factor 4E binding protein 1)
- EPAS1 (endothelial PAS domain protein 1)
- EPOR (erythropoietin receptor)
- F3 (coagulation factor III, tissue factor)
- FASLG (Fas ligand)
- FGF7 (fibroblast growth factor 7)
- FOXO1 (forkhead box O1)
- FOXO3 (forkhead box O3)
- FOXO4 (forkhead box O4)
- GDF15 (growth differentiation factor 15)
- GSK3B (glycogen synthase kinase 3 beta)
- H2AX (H2A.X variant histone)
- HIF1A (hypoxia inducible factor 1 subunit alpha)
- HMOX1 (heme oxygenase 1)
- HNF4A (hepatocyte nuclear factor 4 alpha)
- HSF1 (heat shock transcription factor 1)
- HSP90AA1 (heat shock protein 90 alpha family class A member 1)
- HSPA1A (heat shock protein family A (Hsp70) member 1A)
- HSPA5 (heat shock protein family A (Hsp70) member 5)
- IFNB1 (interferon beta 1)
- IFNG (interferon gamma)
- IGF1 (insulin like growth factor 1)
- IGF2 (insulin like growth factor 2)
- IL12A (interleukin 12A)
- IL12B (interleukin 12B)
- IL1A (interleukin 1 alpha)
- IL1B (interleukin 1 beta)
- IL23A (interleukin 23 subunit alpha)
- IL3 (interleukin 3)
- INS (insulin)
- ITGAV (integrin subunit alpha V)
- ITGB2 (integrin subunit beta 2)
- ITGB3 (integrin subunit beta 3)
- KCNH1 (potassium voltage-gated channel subfamily H member 1)
- LIG1 (DNA ligase 1)
- MAPK1 (mitogen-activated protein kinase 1)
- MAPK3 (mitogen-activated protein kinase 3)
- MAPT (microtubule associated protein tau)
- MCL1 (MCL1 apoptosis regulator, BCL2 family member)
- MDM2 (MDM2 proto-oncogene)
- MIR21 (microRNA 21)
- MMP12 (matrix metallopeptidase 12)
- MMP2 (matrix metallopeptidase 2)
- MMP9 (matrix metallopeptidase 9)
- MPO (myeloperoxidase)
- MT3 (metallothionein 3)
- MTOR (mechanistic target of rapamycin kinase)
- MTR (5-methyltetrahydrofolate-homocysteine methyltransferase)
- MYCN (MYCN proto-oncogene, bHLH transcription factor)
- MYL7 (myosin light chain 7)
- NFE2L2 (NFE2 like bZIP transcription factor 2)
- NFKBIA (NFKB inhibitor alpha)
- NOS3 (nitric oxide synthase 3)
- NQO1 (NAD(P)H quinone dehydrogenase 1)
- NR5A1 (nuclear receptor subfamily 5 group A member 1)
- NTS (neurotensin)
- PARP1 (poly(ADP-ribose) polymerase 1)
- PDCD4 (programmed cell death 4)
- PDX1 (pancreatic and duodenal homeobox 1)
- PIK3CA (phosphatidylinositol-4,5-bisphosphate 3-kinase catalytic subunit alpha)
- PIK3CB (phosphatidylinositol-4,5-bisphosphate 3-kinase catalytic subunit beta)
- PIK3R1 (phosphoinositide-3-kinase regulatory subunit 1)
- PLAC1 (placenta associated 1)
- PLIN5 (perilipin 5)
- PLK2 (polo like kinase 2)
- PLK3 (polo like kinase 3)
- POLI (DNA polymerase iota)
- PPM1D (protein phosphatase, Mg2+/Mn2+ dependent 1D)
- PRKCD (protein kinase C delta)
- PTEN (phosphatase and tensin homolog)
- PTGER1 (prostaglandin E receptor 1)
- PTGS2 (prostaglandin-endoperoxide synthase 2)
- PTK2 (protein tyrosine kinase 2)
- PXN (paxillin)
- RAD23B (RAD23 nucleotide excision repair protein B)
- RAD50 (RAD50 double strand break repair protein)
- RAP1A (RAP1A, member of RAS oncogene family)
- RECQL (RecQ like helicase)
- RPS6 (ribosomal protein S6)
- RPS6KB2 (ribosomal protein S6 kinase B2)
- SCG2 (secretogranin II)
- SERPINH1 (serpin family H member 1)
- SIRPA (signal regulatory protein alpha)
- SIRT1 (sirtuin 1)
- SLC5A5 (solute carrier family 5 member 5)
- SLC6A3 (solute carrier family 6 member 3)
- SP1 (Sp1 transcription factor)
- STK33 (serine/threonine kinase 33)
- STS (steroid sulfatase)
- TDP1 (tyrosyl-DNA phosphodiesterase 1)
- TGIF1 (TGFB induced factor homeobox 1)
- THRB (thyroid hormone receptor beta)
- TIMP2 (TIMP metallopeptidase inhibitor 2)
- TJP1 (tight junction protein 1)
- TNF (tumor necrosis factor)
- TP53 (tumor protein p53)
- TP73 (tumor protein p73)
- VDR (vitamin D receptor)
- VEGFA (vascular endothelial growth factor A)
- XRCC5 (X-ray repair cross complementing 5)
- XRCC6 (X-ray repair cross complementing 6)
- YAP1 (Yes1 associated transcriptional regulator)
- ZNF143 (zinc finger protein 143)

Gene list: wortmannin CTD 00000504
